positive regulation of peripheral T cell tolerance induction (GO:0002851)
Mus musculus, miEAA, GO Annotations indirect mature

microRNAs (1):
- mmu-miR-210-3p
